GO term: platelet-derived growth factor receptor binding
Species: Xenopus tropicalis
Database: Gene Ontology annotations
Description: Binding to a platelet-derived growth factor receptor.
Identifier: GO:0005161
Synonyms: PDGF receptor binding; PDGFR binding
Parent terms: is a growth factor receptor binding
Aspect: molecular function
Evidence codes: IBA biological aspect of ancestor

Genes annotated directly: enables, IBA (4):
pdgfd radx pdgfa pdgfb
